172889-27-9
Homo sapiens, DSigDB

Evidence: ChEMBL activity

Targets (3):
- CYP1A2 (cytochrome P450 family 1 subfamily A member 2): AC50 1000.0 nM
- CYP2C19 (cytochrome P450 family 2 subfamily C member 19): AC50 1995.26 nM
- SRC (SRC proto-oncogene, non-receptor tyrosine kinase)
